Disease: Distal Myopathy 7
Species: Rattus norvegicus
Database: Rat Genome Database disease ontology annotations
Description: An X-linked recessive disorder affecting only males characterized by onset of distal muscle weakness predominantly affecting the lower limbs between 20 and 60 years of age. Caused by hemizygous mutation in the SMPX gene on chromosome Xp22.
Identifier: DOID:9003346
Synonyms: MPD7; X-linked adult-onset distal myopathy 7
Parent terms: is a distal myopathy
Evidence codes: ISO sequence orthology

Genes annotated directly (1):
- Smpx (small muscle protein, X-linked): ISO from OMIM; ISO from ClinVar PMID:25741868
